# Generalized hyperkeratosis

Organism: Homo sapiens
Source: DisGeNET, all sources
Class: Finding

Score 0.1 to 0.3 (16):
- AKT1 (AKT serine/threonine kinase 1)
- FUCA1 (alpha-L-fucosidase 1)
- GJB2 (gap junction protein beta 2)
- GJB3 (gap junction protein beta 3)
- KRT5 (keratin 5)
- KRT14 (keratin 14)
- LMNA (lamin A/C)
- PIK3CA (phosphatidylinositol-4,5-bisphosphate 3-kinase catalytic subunit alpha)
- PTEN (phosphatase and tensin homolog)
- SDHB (succinate dehydrogenase complex iron sulfur subunit B)
- SDHC (succinate dehydrogenase complex subunit C)
- SDHD (succinate dehydrogenase complex subunit D)
- ZMPSTE24 (zinc metallopeptidase STE24)
- SEC23B (SEC23 homolog B, COPII component)
- GJB6 (gap junction protein beta 6)
- KLLN (killin, p53 regulated DNA replication inhibitor)

UMLS: C1969913
